irritable bowel syndrome
Rattus norvegicus, Alliance of Genome Resources disease annotations

An intestinal disease that is characterized by chronic abdominal pain, discomfort, bloating, and alteration of bowel habits in the absence of any detectable organic cause.

Identifier: DOID:9778
Synonyms: IBD; irritable bowel syndromes; Irritable Colon; mucous colitis
Parent terms: is a syndrome; is a functional colonic disease
Evidence codes: IDA direct assay; IEA electronic annotation; IEP expression pattern; IMP mutant phenotype

Associated genes (18):
- Bdnf (brain-derived neurotrophic factor): marker via orthology, IEA based on BDNF (Hsa)
- Cldn1 (claudin 1): marker via orthology, IEA based on CLDN1 (Hsa)
- Crhr1 (corticotropin releasing hormone receptor 1): marker, IEP PMID:20096320
- Crhr2 (corticotropin releasing hormone receptor 2): marker, IEP PMID:20096320
- Efnb2 (ephrin B2): marker, IEP PMID:31601124
- Ephb2 (Eph receptor B2): marker, IEP PMID:31601124 | implicated, IMP PMID:31601124
- Fos (Fos proto-oncogene, AP-1 transcription factor subunit): marker, IEP PMID:22500715
- Gdnf (glial cell derived neurotrophic factor): marker, IEP PMID:31188015
- Htr3a (5-hydroxytryptamine receptor 3A): implicated via orthology, IEA based on HTR3A (Hsa)
- Htr7 (5-hydroxytryptamine receptor 7): marker, IEP PMID:18167178
- Ikbkg (inhibitor of nuclear factor kappa B kinase regulatory subunit gamma): implicated, IDA PMID:22428658
- Il33 (interleukin 33): marker via orthology, IEA based on IL33 (Hsa)
- Mir21 (microRNA 21): marker via orthology, IEA based on MIR21 (Hsa)
- Mlxipl (MLX interacting protein-like): implicated via orthology, IEA based on Mlxipl (Mmu)
- Nos3 (nitric oxide synthase 3): implicated, IDA PMID:23691109
- Pdia3 (protein disulfide isomerase family A, member 3): implicated, IMP PMID:26221224 | marker, IEP PMID:20367971
- Rnf43 (ring finger protein 43): implicated via orthology, IEA based on RNF43 (Hsa)
- Rpsa (ribosomal protein SA): marker, IEP PMID:20461717
